Organism: Rattus norvegicus
Source: miEAA, GO Annotations indirect mature

microRNAs (1):
- rno-miR-19b-3p

microRNA set: carbohydrate response element binding (GO:0035538)
